intracellular manganese ion homeostasis
Macaca mulatta, Gene Ontology annotations

A homeostatic process involved in the maintenance of a steady state level of manganese ions within a cell.

Identifier: GO:0030026
Synonyms: cellular manganese ion homeostasis
Parent terms: is a intracellular monoatomic cation homeostasis; is a manganese ion homeostasis
Aspect: biological process
Evidence codes: IBA biological aspect of ancestor; IEA electronic annotation

Genes annotated directly (4):
- SLC11A2 (solute carrier family 11 member 2): involved in, IBA
- SLC39A8 (solute carrier family 39 member 8): involved in, IEA
- SLC11A1 (solute carrier family 11 member 1): involved in, IBA
- SLC30A10 (solute carrier family 30 member 10): involved in, IEA
